# GO0003674 molecular function

Organism: Homo sapiens
Source: miEAA, miRWalk GO mature

microRNAs (172):
hsa-let-7a-5p, hsa-let-7b, hsa-let-7b-5p, hsa-let-7c-5p, hsa-let-7d-5p, hsa-let-7e-5p, hsa-let-7f-2-3p, hsa-let-7f-5p, hsa-miR-1-3p, hsa-miR-100-5p, hsa-miR-101-3p, hsa-miR-103a-3p, hsa-miR-106a-5p, hsa-miR-106b-3p, hsa-miR-106b-5p, hsa-miR-107, hsa-miR-10a-5p, hsa-miR-10b-3p, hsa-miR-10b-5p, hsa-miR-1180-3p, hsa-miR-122-5p, hsa-miR-1226-3p, hsa-miR-1229-3p, hsa-miR-1236-3p, hsa-miR-124-3p,
hsa-miR-125a-3p, hsa-miR-125b-2-3p, hsa-miR-125b-5p, hsa-miR-1260b, hsa-miR-128-3p, hsa-miR-1296-5p, hsa-miR-1301-3p, hsa-miR-1303, hsa-miR-130b-3p, hsa-miR-130b-5p, hsa-miR-132-3p, hsa-miR-140-3p, hsa-miR-141-3p, hsa-miR-142-3p, hsa-miR-145-5p, hsa-miR-146a-5p, hsa-miR-148a-3p, hsa-miR-148b-3p, hsa-miR-149-5p, hsa-miR-151a-5p, hsa-miR-155-5p, hsa-miR-15a-5p, hsa-miR-15b-5p, hsa-miR-16-5p, hsa-miR-17-3p,
hsa-miR-17-5p, hsa-miR-181a-5p, hsa-miR-181b-5p, hsa-miR-181c-5p, hsa-miR-182-5p, hsa-miR-183-5p, hsa-miR-185-5p, hsa-miR-186-3p, hsa-miR-186-5p, hsa-miR-188-5p, hsa-miR-18a-3p, hsa-miR-18a-5p, hsa-miR-18b-5p, hsa-miR-1915-5p, hsa-miR-192-5p, hsa-miR-193b-3p, hsa-miR-196a-5p, hsa-miR-196b-5p, hsa-miR-197-3p, hsa-miR-19b-3p, hsa-miR-20a-5p, hsa-miR-20b-5p, hsa-miR-21-5p, hsa-miR-210-3p, hsa-miR-215-5p,
hsa-miR-218-5p, hsa-miR-22-3p, hsa-miR-221-3p, hsa-miR-222-3p, hsa-miR-224-5p, hsa-miR-23a-3p, hsa-miR-23b-3p, hsa-miR-24-3p, hsa-miR-25-3p, hsa-miR-26a-5p, hsa-miR-26b-5p, hsa-miR-27a-3p, hsa-miR-27b-3p, hsa-miR-28-5p, hsa-miR-296-3p, hsa-miR-29a-3p, hsa-miR-29b-3p, hsa-miR-29c-3p, hsa-miR-30a-5p, hsa-miR-30b-5p, hsa-miR-30c-5p, hsa-miR-30e-5p, hsa-miR-31-3p, hsa-miR-31-5p, hsa-miR-32-5p,
hsa-miR-320a-3p, hsa-miR-320b, hsa-miR-320c, hsa-miR-324-3p, hsa-miR-324-5p, hsa-miR-326, hsa-miR-328-3p, hsa-miR-331-3p, hsa-miR-335-5p, hsa-miR-339-5p, hsa-miR-33a-5p, hsa-miR-340-5p, hsa-miR-342-3p, hsa-miR-342-5p, hsa-miR-345-5p, hsa-miR-346, hsa-miR-34a-5p, hsa-miR-34b-3p, hsa-miR-361-5p, hsa-miR-3620-3p, hsa-miR-3679-3p, hsa-miR-373-3p, hsa-miR-374b-5p, hsa-miR-375-3p, hsa-miR-378a-3p,
hsa-miR-421, hsa-miR-423-3p, hsa-miR-423-5p, hsa-miR-424-5p, hsa-miR-425-3p, hsa-miR-425-5p, hsa-miR-4326, hsa-miR-454-3p, hsa-miR-455-3p, hsa-miR-484, hsa-miR-500a-3p, hsa-miR-502-3p, hsa-miR-503-5p, hsa-miR-504-5p, hsa-miR-505-3p, hsa-miR-505-5p, hsa-miR-532-3p, hsa-miR-548b-3p, hsa-miR-574-3p, hsa-miR-590-3p, hsa-miR-605-5p, hsa-miR-615-3p, hsa-miR-625-5p, hsa-miR-652-3p, hsa-miR-671-5p,
hsa-miR-7-1-3p, hsa-miR-7-5p, hsa-miR-744-5p, hsa-miR-760, hsa-miR-766-3p, hsa-miR-769-3p, hsa-miR-769-5p, hsa-miR-877-3p, hsa-miR-877-5p, hsa-miR-9-5p, hsa-miR-92a-3p, hsa-miR-92b-3p, hsa-miR-92b-5p, hsa-miR-93-3p, hsa-miR-93-5p, hsa-miR-935, hsa-miR-940, hsa-miR-96-5p, hsa-miR-98-5p, hsa-miR-99a-5p, hsa-miR-99b-3p, hsa-miR-99b-5p
